SUI2
Saccharomyces cerevisiae, YeastEnrichr library PPI Hubs BioGRID 2018

Set type: interaction partners of the named gene

Genes (58):
ATP3, BFR1, BZW2, CBC2, CDC33, CRM1, DHH1, DSN1, FAL1, FKH1, FUN12, GCD1, GCD11, GCD2, GCD6, GCD7, GCN2, GCN3, GLC7, GMCL1, HHF1, HHF2, HHT1, HHT2, HSP104,
HYP2, metT, MLP2, NAB2, PBA1, PCI8, PKH1, PRT1, PUF2, PUF3, RPG1, RPN1, RPN10, RPN11, RPT5, SAM50, SBP1, SIT4, SSB2, SUI1, SUI3, TAF5, THR4, TIF2, TIF34,
TIF4631, TIF4632, TIF5, TMA108, TOM1, TPK1, UBC, UTP15
